positive regulation of neuron differentiation
Homo sapiens, Gene Ontology annotations

Any process that activates or increases the frequency, rate or extent of neuron differentiation.

Identifier: GO:0045666
Synonyms: up regulation of neuron differentiation; up-regulation of neuron differentiation; upregulation of neuron differentiation
Parent terms: is a positive regulation of cell differentiation; is a regulation of neuron differentiation
Regulates: positively regulates neuron differentiation
Child terms with annotated genes: positive regulation of mechanoreceptor differentiation (1); positive regulation of amacrine cell differentiation (2); positive regulation of dopaminergic neuron differentiation (2); positive regulation of forebrain neuron differentiation (1)
Aspect: biological process
Evidence codes: IBA biological aspect of ancestor; IC inferred by curator; IDA direct assay; IEA electronic annotation; IGI genetic interaction; IMP mutant phenotype; ISS sequence or structural similarity; NAS non-traceable author statement; TAS traceable author statement

Genes annotated directly (24):
- ADRA2C (adrenoceptor alpha 2C): involved in, IDA PMID:17215105; IEA
- MIR137 (microRNA 137): involved in, IDA PMID:23400681
- FGFR1 (fibroblast growth factor receptor 1): involved in, IMP PMID:8622701
- NBL1 (NBL1, DAN family BMP antagonist): involved in, ISS (occurs in neuron)
- MIR511 (microRNA 511): involved in, IDA PMID:27334923
- MIR146A (microRNA 146a): involved in, IC (part of regulation of stem cell differentiation) PMID:29384235
- PCP4 (Purkinje cell protein 4): involved in, IMP PMID:21491429
- MMD (monocyte to macrophage differentiation associated): involved in, IDA PMID:21968647
- VWC2 (von Willebrand factor C domain containing 2): involved in, IEA; ISS PMID:17400546
- BEND6 (BEN domain containing 6): involved in, IEA; IBA
- SOX11 (SRY-box transcription factor 11): involved in, IMP PMID:19808959; IEA
- KCTD11 (potassium channel tetramerization domain containing 11): involved in, IBA
- CPNE1 (copine 1): involved in, IDA PMID:23263657; IMP PMID:25450385
- NKX2-5 (NK2 homeobox 5): involved in, IMP PMID:15653675
- APP (amyloid beta precursor protein): involved in, IGI with ComplexPortal:CPX-1134 (occurs in hippocampal formation) PMID:15190117; ISS
- RHOA (ras homolog family member A): acts upstream of or within, IMP PMID:17488780
- GDPD5 (glycerophosphodiester phosphodiesterase domain containing 5): involved in, IMP PMID:27693046; IBA; IEA
- ARHGEF2 (Rho/Rac guanine nucleotide exchange factor 2): involved in, IDA PMID:28453519; IEA
- NGF (nerve growth factor): involved in, TAS PMID:10362258
- DMD (dystrophin): involved in, IMP PMID:15149856; IEA
- MMD2 (monocyte to macrophage differentiation associated 2): involved in, IDA PMID:21968647
- NRCAM (neuronal cell adhesion molecule): involved in, NAS PMID:8812479
- ZC4H2 (zinc finger C4H2-type containing): involved in, IMP PMID:26056227; IBA
- ADRA2B (adrenoceptor alpha 2B): involved in, IDA PMID:17215105; IEA

Genes annotated directly: involved in, IEA (15):
BRINP1, BRINP2, BRINP3, CXCL12, EPO, GATA2, GDF5, MAP1B, NCOA1, NEUROG3, RARA, S100B, SH3GL3, SHOC2, TRPC5

Genes annotated directly: involved in, ISS (4):
- MEF2C (myocyte enhancer factor 2C)
- TCF3 (transcription factor 3)
- BMP2 (bone morphogenetic protein 2)
- HOXD3 (homeobox D3)

Genes annotated directly: involved in, ISS; IEA (13):
- NEUROG1 (neurogenin 1)
- ATOH1 (atonal bHLH transcription factor 1)
- NEUROD1 (neuronal differentiation 1)
- ECT2 (epithelial cell transforming 2)
- NEUROD2 (neuronal differentiation 2)
- TRIM32 (tripartite motif containing 32)
- REST (RE1 silencing transcription factor)
- ZEB1 (zinc finger E-box binding homeobox 1)
- ASCL1 (achaete-scute family bHLH transcription factor 1)
- SIN3A (SIN3 transcription regulator family member A)
- TCF4 (transcription factor 4)
- IMPACT (impact RWD domain protein)
- HEYL (hes related family bHLH transcription factor with YRPW motif like)

Complexes and other annotated entities (4):
- Amyloid-beta protein 40/42 oligomeric complex: involved in, ISS
- Amyloid-beta protein 42 oligomeric complex: involved in, IGI with APP (occurs in hippocampal formation) PMID:15190117
- hsa-miR-124-3p: involved in, ISS
- Hsa-Mir-147-v1_3p (mature (guide)): involved in, IC (part of regulation of stem cell differentiation) PMID:29384235

Further genes annotated to more specific terms (5):
- DLX2 (distal-less homeobox 2)
- FGF20 (fibroblast growth factor 20)
- DLX1 (distal-less homeobox 1)
- DKK1 (dickkopf Wnt signaling pathway inhibitor 1)
- PROX1 (prospero homeobox 1)
